microRNA set: SREBP-SCAP complex (GO:0032936)
Species: Homo sapiens
Database: miEAA, GO Annotations indirect mature

microRNAs (4):
- hsa-miR-10a-5p
- hsa-miR-181b-5p
- hsa-miR-484
- hsa-miR-93-3p
